deoxyribose-phosphate aldolase activity
Canis lupus familiaris, Gene Ontology annotations

Catalysis of the reaction: 2-deoxy-D-ribose 5-phosphate = D-glyceraldehyde 3-phosphate + acetaldehyde.

Identifier: GO:0004139
Parent terms: is a aldehyde-lyase activity
Aspect: molecular function
Evidence codes: IBA biological aspect of ancestor; IEA electronic annotation

Genes annotated directly (1):
- DERA (deoxyribose-phosphate aldolase): enables, IEA; IBA
